microRNA set: meiotic sister chromatid cohesion (GO:0051177)
Species: Homo sapiens
Database: miEAA, GO Annotations indirect mature

microRNAs (17):
hsa-miR-3613-3p, hsa-miR-192-5p, hsa-miR-548d-3p, hsa-miR-375-3p, hsa-miR-548z, hsa-miR-7153-5p, hsa-miR-146b-5p, hsa-miR-548bb-3p, hsa-miR-580-3p, hsa-miR-548h-3p, hsa-miR-335-3p, hsa-miR-146a-5p, hsa-miR-335-5p, hsa-miR-589-5p, hsa-miR-548ac, hsa-miR-103a-2-5p, hsa-miR-215-5p
